GO term: ribosome disassembly
Species: Drosophila melanogaster
Database: Gene Ontology annotations
Description: The disaggregation of a ribosome into its constituent components; includes the dissociation of ribosomal subunits.
Identifier: GO:0032790
Parent terms: is a organelle disassembly
Child terms with annotated genes: rescue of stalled cytosolic ribosome (13)
Aspect: biological process
Evidence codes: IBA biological aspect of ancestor; IEA electronic annotation; ISS sequence or structural similarity

Genes annotated directly (5):
- eIF2D (eukaryotic translation initiation factor 2D): involved in, ISS
- mIF3 (mitochondrial translation initiation factor 3): involved in, ISS; ISS PMID:12095986
- mRRF1 (mitochondrial ribosome recycling factor 1): involved in, ISS; IBA
- mRRF2 (mitochondrial ribosome recycling factor 2): involved in, IEA; ISS; IBA
- pix (pixie): involved in, ISS

Further genes annotated to more specific terms (13):
Clbn, CG6094, CG13344, Ltn1, HBS1, CG11710, CG4884, CG3909, Rack1, CG30100, Saysd1, CG11414, pelo
